Structure: photoreceptor cell R3
Species: Drosophila melanogaster
Database: Alliance of Genome Resources curated wild-type expression
Description: Outer photoreceptor cell of the adult eye whose rhabdomere is located at the non-right angled vertex of the longer of two parallel sides of the trapezoid of rhabdomeres in each ommatidium. It has a single axon that projects along a single lamina optic cartridge (Fischbach and Dittrich, 1989; Wolff and Ready, 1993).
Identifier: FBbt:00004217
Synonyms: lamina receptor cell R3; R3
Parent terms: is a outer photoreceptor cell
Child terms with annotated genes: rhabdomere R3 (1); photoreceptor cell R3 stalk (1)

Genes expressed here (27):
- brp (bruchpilot): (adult stage, immunohistochemistry) PMID:20127822
- hbs (hibris): (third instar larval stage, immunohistochemistry) PMID:22814602
- Arr2 (Arrestin 2): (adult stage, immunohistochemistry) PMID:20869596
- Khc (Kinesin heavy chain): (adult stage, immunohistochemistry) PMID:20127822
- PlexA (Plexin A): (third instar larval stage, immunohistochemistry) PMID:20826677
- cdi (center divider): (prepupal stage, immunohistochemistry) PMID:17118962; (third instar larval stage, immunohistochemistry) PMID:17118962
- sev (sevenless): (wandering third instar larval stage, in situ reporter) PMID:20957186
- sina (seven in absentia): (third instar larval stage, immunohistochemistry) PMID:2146028
- Rala (Ras-like protein A): (wandering third instar larval stage, in situ reporter) PMID:21350007
- Pect (Phosphoethanolamine cytidylyltransferase): (day 0 of adulthood, immunohistochemistry) PMID:30737130
- boss (bride of sevenless): (third instar larval stage, immunohistochemistry) PMID:7680109
- Delta (delta): (third instar larval stage, RNA in situ) PMID:7619731; (third instar larval stage, immunohistochemistry) PMID:7619731
- dlg1 (discs large 1): (adult stage, immunohistochemistry) PMID:20127822
- salm (spalt major): (adult stage, in situ reporter) PMID:26952983; (adult stage, in situ reporter) PMID:12118258; 1 more
- ro (rough): (prepupal stage P2, immunohistochemistry) PMID:1974228; (prepupal stage P1, immunohistochemistry) PMID:1974228; 16 more
- E(spl)mdelta-HLH (Enhancer of split mdelta, helix-loop-helix): (wandering third instar larval stage, in situ reporter) PMID:14507782
- rho (rhomboid): (pupal stage P6, in situ reporter) PMID:1363086; (pupal stage P5(ii), in situ reporter) PMID:1363086; 11 more
- Trl (Trithorax-like): (pupal stage P7, immunohistochemistry) PMID:18033669; (pupal stage P6, immunohistochemistry) PMID:18033669
- rtp (retinophilin): (adult stage, immunohistochemistry) PMID:20739554
- psq (pipsqueak): (third instar larval stage, in situ reporter) PMID:8557044; (third instar larval stage, RNA in situ) PMID:8557044
- ninaE (neither inactivation nor afterpotential E): (larval stage, in situ reporter) PMID:11182084; (adult stage, in situ reporter) PMID:10781948; 2 more
- sdk (sidekick): (pupal stage P6, immunohistochemistry) PMID:29361567; (pharate adult stage P8, immunohistochemistry) PMID:29361567; 2 more
- svp (seven up): (third instar larval stage, in situ reporter) PMID:2105166; (third instar larval stage, in situ reporter) PMID:1295747; 3 more
- Syn (Synapsin): (adult stage, immunohistochemistry) PMID:20127822
- Eps-15 (Epidermal growth factor receptor pathway substrate clone 15): (adult stage, immunohistochemistry) PMID:20127822
- gogo (golden goal): (pupal stage P6, immunohistochemistry) PMID:18341990; (pupal stage P7, immunohistochemistry) PMID:18341990
- Csp (Cysteine string protein): (adult stage, immunohistochemistry) PMID:20127822

Further genes annotated to more specific terms (2):
- crb (crumbs)
- fra (frazzled)
